Organism: Homo sapiens
Source: miEAA, miRWalk GO mature

microRNAs (40):
hsa-miR-935, hsa-miR-103a-3p, hsa-miR-26b-5p, hsa-miR-128-3p, hsa-miR-27a-3p, hsa-miR-181a-5p, hsa-miR-93-3p, hsa-miR-15b-5p, hsa-miR-10a-5p, hsa-miR-107, hsa-let-7b-5p, hsa-miR-374a-5p, hsa-miR-421, hsa-miR-100-5p, hsa-let-7e-5p, hsa-miR-185-5p, hsa-miR-93-5p, hsa-miR-17-5p, hsa-miR-652-3p, hsa-miR-615-3p, hsa-miR-671-5p, hsa-miR-625-5p, hsa-miR-124-3p, hsa-miR-98-5p, hsa-miR-18a-5p,
hsa-miR-26a-5p, hsa-miR-16-5p, hsa-miR-125b-5p, hsa-miR-99a-5p, hsa-miR-375-3p, hsa-miR-877-5p, hsa-miR-505-3p, hsa-miR-3909, hsa-miR-328-3p, hsa-miR-423-5p, hsa-let-7a-5p, hsa-miR-186-5p, hsa-miR-30b-5p, hsa-miR-155-5p, hsa-miR-141-3p

microRNA set: GO0043488 regulation of mrna stability
